Set: C4orf6
Species: Homo sapiens
Database: Enrichr library BioPlex 2017
Set type: proteins that physically interact with the named protein or belong to its complex
Resource: http://bioplex.hms.harvard.edu/

Genes (19):
- BLTP3A (bridge-like lipid transfer protein family member 3A)
- ACTA2 (actin alpha 2, smooth muscle)
- SMPX (small muscle protein X-linked)
- SEPTIN10 (septin 10)
- DIRAS1 (DIRAS family GTPase 1)
- SPG11 (SPG11 vesicle trafficking associated, spatacsin)
- UBA6 (ubiquitin like modifier activating enzyme 6)
- RALGAPB (Ral GTPase activating protein non-catalytic subunit beta)
- MTR (5-methyltetrahydrofolate-homocysteine methyltransferase)
- RELA (RELA proto-oncogene, NF-kB subunit)
- DGKH (diacylglycerol kinase eta)
- APAF1 (apoptotic peptidase activating factor 1)
- CUL4B (cullin 4B)
- SHPK (sedoheptulokinase)
- CEP43 (centrosomal protein 43)
- CDK5RAP2 (CDK5 regulatory subunit associated protein 2)
- CLTCL1 (clathrin heavy chain like 1)
- VPS13C (vacuolar protein sorting 13 homolog C)
- KIF11 (kinesin family member 11)
